Organism: Mus musculus
Source: TFLink, small-scale evidence

Targets (1):
- Cdkn1b (cyclin dependent kinase inhibitor 1B): inferred by curator [TRRUST]; PMID 12130660, 29087512

Transcription factor: Six6 (sine oculis-related homeobox 6)
